Compound: kenpaullone
Species: Homo sapiens
Database: DSigDB
Evidence: Therapeutic Target Database

Inhibitor (4):
CCNB1, CDK5, CDK1, GSK3B
